GO term: histone succinyltransferase activity
Species: Homo sapiens
Database: Gene Ontology annotations
Description: Catalysis of the reaction: succinyl-CoA + histone = CoA + succinyl-histone.
Identifier: GO:0106078
Parent terms: is a peptide N-succinyltransferase activity; is a histone modifying activity
Aspect: molecular function
Evidence codes: IDA direct assay

Genes annotated directly (1):
- KAT2A (lysine acetyltransferase 2A): enables, IDA PMID:29211711
